16269079-TableS2
Homo sapiens, Harmonizome dataset GeneSigDB Published Gene Signatures

Study: PMID:16269079
Link: http://genesigdb.org/genesigdb/signaturedetail.jsp?signatureId=16269079-TableS2
Set type: PubMedID
Association: gene-PubMedID associations by PubMedID of publication reporting gene signature
Measurement: association by data aggregation

Genes (39):
ADGRE5, ARL6IP1, BMI1, CCNA1, CCNB1, CCNF, CDC20, CDC25B, CDK1, CENPA, CENPE, CENPF, CRYBG1, EXOSC10, GFI1, HMMR, HOXA9, JADE2, KIF22, KIF2C, KIFC1, KPNA2, LMNB1, MKI67, MYB,
NCAPD2, NCAPH, NFATC3, PLK1, PTPN6, SDC1, TAF5, TATDN2, TOP2A, TROAP, TTK, TUBB, UBE2C, ZFP36L2
